Organism: Homo sapiens
Source: ChEA3 tissue library, prostate
Content: genes co-expressed with the factor in samples of this tissue

Co-expressed genes (300):
SRSF2, MRPL38, SNRPA1, EMC6, PSMD3, TRIR, MRPL12, FBXW9, MRPL4, HMBS, SDHAF1, ACTR5, FARSA, DDX39A, PSMC4, CLPP, UBE2I, SENP3, TALDO1, RNF113A, NELFCD, PSMD13, CLUH, SRP68, EMD,
MIF, PRMT5, RPUSD1, DDX41, SIRT6, MRPS26, ABHD8, PRR7, CDPF1, TRABD, CHTF18, TRIM28, REEP4, ADRM1, NOP2, EPOP, EIF4H, HNRNPL, PTGES2, IKBKG, METTL26, RNF126, PAM16, NT5C3B, MRPL18,
JPT1, GPS1, ERAL1, ENTR1, APEX1, ALYREF, COASY, ZMYND19, PDXP, PRR22, NT5DC2, MKS1, C11orf98, U2AF2, STIP1, PQBP1, PIERCE1, ZNF511, RPL8, WRAP53, YTHDF1, APEX2, ZNF653, SNRPC, TIGD3,
FBL, CDC37, BUD23, NR2F6, MCRS1, GSS, CLDN23, MTA2, CDR2L, AHSA1, MRPS2, SGTA, WRNIP1, SAC3D1, CFAP119, POP7, SUMO2, FAM241B, PIH1D1, PPP1R14B, GID8, PPP4C, UBE2S, SRSF9, MRPS34,
MTFP1, UQCC4, MDH2, NDUFS3, ELAVL1, SSNA1, HNRNPF, NSMCE3, PDCD5, THEM6, FASTK, TAF6L, C6orf136, FAM174C, NHP2, NDUFB10, DOLPP1, GPKOW, RAB5IF, TAF6, TMEM203, TRAF4, NDUFA8, C19orf53, ZNF598,
TIMM44, AC007325.4, SNAPC2, TUBG1, CBX2, SAMD1, KARS1, NDUFV1, ELAC2, TSSK6, ARF5, CNTROB, SMARCB1, CCAR2, UBE2M, R3HDM4, UBL4A, FAU, YDJC, UBXN1, PKP3, STK32C, CBX8, SRRT, MLF2,
FAM50A, BANF1, PSMA1, SLC25A5, SNRPB, NAA10, ZNF232, SCO2, DDX49, EIF4A3, ALKBH2, PSMA7, ZCCHC3, TMX2, YIF1A, CCNE1, TIMM23, JAG2, NDUFAF8, TMEM147, YWHAE, SLC25A39, CYC1, RPL35, TRAP1,
GAL, POLD2, DLL3, BYSL, BRME1, OXLD1, R3HCC1, ERH, LSM7, SCAND1, ABCF3, RPL9P29, BCL2L12, THAP4, TBCB, RPL19, RPS19BP1, MLX, DCPS, MRPL58, SIGMAR1, SLC25A11, PUF60, HINT2, TNPO2,
TOR2A, SNRPA, MORF4L2, NSDHL, PSMD11, CHCHD10, UBAC1, TTLL12, WDR46, CDK16, PTBP1, NOP16, SNRPD3, DDX28, CCT3, HRAS, SARS2, SMARCD2, EIF3B, AP2M1, CEP131, THAP11, EIF3D, POLR2H, TEDC2,
ALKBH5, MRPL15, TUBB4B, PYCR1, HSPBP1, LPAR2, REXO4, DPM2, PSMB5, PLK1, DAXX, PES1, MPDU1, RRP9, YJU2, MRPL16, PIMREG, NT5C, KCTD5, DGCR6L, PSMD8, RAN, GET3, AC112497.1, USP39,
DNAAF5, AHCY, TEX14BP, GMIP, PPAN, COX6A1, CDK2AP2, PFDN2, MYDGF, SEPHS1, PAXX, DDA1, UNC119, PIGU, HAUS7, MRPS12, SACK1H, NHERF1, ARF1, CDKN2D, TSSC4, SAPCD2, CSNK1G2, RBM10, EID2,
ZNF408, FPGS, SACK1D, TRAF2, TMUB1, COPS3, RPA1, QSOX2, ADISSP, TOMM34, RPS15, PRPF19, SF3A2, ATP5F1C, BCAP31, GAS2L1, LMAN2, RSAD1, GLOD4, VPS25, C1QBP, RPL27, STUB1, PDAP1, PRPS1

Transcription factor: PBX4 (PBX homeobox 4)
